Organism: Mus musculus (genes given as human orthologs)
Source: Harmonizome dataset MPO Gene-Phenotype Associations
Set type: phenotype
Association: gene-phenotype associations from phenotyping studies of knockout mice
Measurement: association by various assays depending on phenotype

Genes (22):
CDK5RAP2 BUB1 PLK1 FBXO5 EYA1 TUBG1 BIRC5 NUSAP1 PKHD1 PRICKLE1 MASTL MCPH1 LATS1 MAGOH AURKA TPX2 CPAP USP44 CTNND1 AURKB BTRC BRCA1

Set: abnormal mitotic spindle morphology
any structural anomaly in the formation of the ellipsoidal (bipolar) collection of fibers visible during nuclear division and cytokinesis responsible for accurate segregation of chromosomes during mitosis (Mammalian Phenotype Ontology, MP_0009760)
Link: http://www.informatics.jax.org/searches/Phat.cgi?id=MP:0009760
